Relations of Homo sapiens NOX3 in curated interaction databases, through Pathway Commons

NOX3 interacts with CYBC1 (IntAct/BioGRID) [PMID 32296183].